NAD metabolic process
Homo sapiens, Harmonizome dataset GO Biological Process Annotations 2023

The chemical reactions and pathways involving nicotinamide adenine dinucleotide (NAD), a coenzyme present in most living cells and derived from the B vitamin nicotinic acid. (Gene Ontology, GO_0019674)

Link: http://amigo.geneontology.org/amigo/term/GO_0019674
Set type: biological process
Association: gene-biological process associations from curated gene annotations
Measurement: association by literature curation

Genes (23):
- MDH1B (malate dehydrogenase 1B)
- NAMPT (nicotinamide phosphoribosyltransferase)
- KYNU (kynureninase)
- KMO (kynurenine 3-monooxygenase)
- VCP (valosin containing protein)
- CD38 (CD38 molecule)
- ME1 (malic enzyme 1)
- NMRK2 (nicotinamide riboside kinase 2)
- NUDT17 (nudix hydrolase 17)
- MDH1 (malate dehydrogenase 1)
- NMNAT1 (nicotinamide nucleotide adenylyltransferase 1)
- NMRK1 (nicotinamide riboside kinase 1)
- KRT17 (keratin 17)
- SARM1 (sterile alpha and TIR motif containing 1)
- NMNAT2 (nicotinamide nucleotide adenylyltransferase 2)
- NADK2 (NAD kinase 2, mitochondrial)
- NADSYN1 (NAD synthetase 1)
- NUDT12 (nudix hydrolase 12)
- HAAO (3-hydroxyanthranilate 3,4-dioxygenase)
- NUDT13 (nudix hydrolase 13)
- NMNAT3 (nicotinamide nucleotide adenylyltransferase 3)
- QPRT (quinolinate phosphoribosyltransferase)
- GPD1L (glycerol-3-phosphate dehydrogenase 1 like)
